ZMIZ1 K562 hg19
Homo sapiens, Enrichr library ENCODE TF ChIP-seq 2015

Set type: target genes near binding peaks of a transcription factor in ChIP experiments
Resource: http://genome.ucsc.edu/ENCODE/downloads.html

Genes (2000):
SSBP4, ZNF343, SIPA1, RPPH1, SLC38A7, PSMG4, RBM38, SDHAP2, RPS6KB2, GNAI3, APMAP, ZNF436-AS1, MED18, DNAJC8, SLC35E4, EIF6, IMPDH1, DUS4L, CWC15, ZNF707, PKMYT1, FARS2, EFNA4, C8orf76, FANCG,
CPSF1, PDXP, SLC25A46, DNAJC24, RPS9, AMACR, FPGT-TNNI3K, SCAMP3, BPNT2, BCAS4, CRLS1, CLTB, CCR4, BTF3, GDI2, HEBP2, XYLB, PYGL, SMTN, GINS4, BLOC1S2, SNRNP48, CEP76, ZNF708, CASC3,
PTPDC1, R3HDM4, ZNF761, H2BC8, MCRIP2, DEPDC4, VPS13D, SASS6, ZNF81, PAFAH1B2, AP1S1, ELL3, QTRT1, UHRF2, RELL1, SPOUT1, DMAP1, CTBP1-DT, HEY2, CENPK, HMGXB4, DNAJC7, RPS21, FTL, RABGGTA,
THAP2, ZNF501, RPL21, CT45A6, TXN2, GPALPP1, KDM5B, OSBPL8, CKLF, SNX3, LARP4, OCRL, KLF16, FSD1, EIF2A, RNMT, TMOD3, PVR, KBTBD6, SH3BGRL2, PHYH, SCAMP2, HTR1E, INCA1, COPS5,
NUDT16, C19orf53, CEP85, PACRGL, LINC00200, DGKE, ASB13, CCDC127, IRF9, DNALI1, CUL9, PCMTD1, GNA13, RHOB, WDR24, HSD3B7, ELMOD2, ABHD17A, LOC440944, NMNAT1, GOT2, ZNF611, SUMO1, GLO1, AP3B1,
SPOCD1, STX5, TMEM97, RBM48, TMEM62, ORAI1, TMEM147, QKI, KCTD11, NUDT1, ABO, ARMC1, C1D, IL10RB, NR1H2, MCUR1, LOC388796, RPS26, ARCN1, GRHL1, ZNF621, EID2, EXOC1, MAGOH, RAD51AP2,
CCNH, NDUFA7, CDS2, LOC728613, KLHL7, MED21, DENND4B, TOMM22, MRPS9, ZBED8L, HMGN3, SLC12A5, ZNF614, CYP17A1, PGS1, DDHD1, ZNF665, TMEM203, ZNF776, ZNF837, RIDA, MRPS21, FNDC11, APEX1, TICAM2,
RBSN, HAUS1, CCT6B, ZNF576, UBL5, LINC00221, ZC3H10, HGSNAT, TESC, CEP78, TPH2, NFS1, ZNF277, LINC00115, ATIC, NSUN6, ZNF669, BRD3, TDP1, MIR106B, LOC728752, ZNF33B, KLHL12, VASP, DNAJC10,
NPLOC4, DHX37, EIF1AD, AARS2, DLL4, LSM10, HIGD2A, NAT10, PLEKHF2, RWDD3, PTTG1, CTNNB1, VCL, POLA2, TSNAX-DISC1, EIF2B1, KIFAP3, ACAD10, RAD51C, PSMB6, SERGEF, NDUFAF1, ZNF281, UBA1, CDC37L1,
TOP6BL, MRPL32, LENG1, TRMT10C, SPECC1L, CNKSR3, MIOS, ATG4C, MERTK, SPART-AS1, ZNHIT2, PIGF, PSMA3-AS1, COG8, ACBD5, NUP93, TMEM38B, MIR3928, SCLT1, SLC7A5, ST3GAL3, PPID, GRB2, MTRR, FAM50B,
LNX1, TRPM4, LOC401980, LOC643339, MAN2B2, DSCR4, ATP6V0A2, ZNF573, ITCH, NDUFS8, CSF1, OLA1, MCPH1, ATP6V1D, PYROXD2, UBE2D2, RPL7A, POLR1E, HEPH, INTS12, GLRA1, SYNGR2, TRUB1, POLR2D, CDCA5,
STK36, ISCA2, HIF1AN, PABIR1, STXBP5, CRTC3, UQCC5, PPP3CC, GSTCD, ACD, MRPL21, PFDN5, SMIM11, ENGASE, RPP25L, TPPP3, TMEM106B, AREL1, TSPAN31, FBXW5, ZC3HC1, CNIH4, LOC401588, MRPL30, METTL25,
SCP2, BCL7A, SLC36A1, SMPD2, RELT, NAT9, RPS6KA4, HACE1, SRRT, SRRM1, UIMC1, KIN, USP45, DNAJB9, LGALS12, ATP5MF-PTCD1, YTHDC1, KIAA1586, MRFAP1L1, ZSCAN9, ZNF830, LDLRAP1, BBS2, TBCE, COTL1,
DSCR8, DLG4, CAMLG, MITD1, C12orf43, GOLGB1, TMEM79, CCDC150, HLA-E, B4GALNT1, SSBP1, SLU7, NUP58, NGDN, LOC731779, CSRNP2, ZNF254, RIPK2, ZW10, PSMC1, NUP62CL, SHLD1, LPAR5, POLR2K, DNAJA1,
NBR2, SPHK2, PRSS16, USP48, CDAN1, COQ10B, RNF185, LOC643770, CDH24, RBM11, SMARCD1, ZYG11B, KYAT3, MLX, HRC, ABHD14A, TMC4, ZNF564, CAMTA2, PCMTD2, ZNF485, XPA, GPAM, EIF3K, LOC255512,
ZNF205, PSMC5, TMEM25, B4GALT7, ZKSCAN5, CABIN1, TOR1A, CDC23, RPS29, PHB1, OAF, SMDT1, CCDC93, RNF114, ATXN7L2, MAPRE3, AXIN1, SEPHS2, GP6, TOB2P1, NOL9, APOOL, TIPIN, ESD, CTTN,
E2F4, GLUD2, RBM17, CDKAL1, UBE2T, CFAP68, FBXO28, MANBAL, TALDO1, PPM1E, PAGR1, PEX19, CPNE1, BCCIP, GEMIN5, MTHFSD, RAB39A, SLC25A44, ATP5MF, TGS1, DYNC1LI1, UBQLN1, LINC01547, DNAL1, WDTC1,
PCM1, TRAPPC4, PSMA6, VPS13C, LOC100287765, GFM1, IFT25, EDRF1, METTL2A, COA3, DCAF5, CSNK2A1, AGL, ACOT9, MRPL3, ATPAF2, LOC100507634, XTBD1, TMED2, TEX264, NOP53, ODF2, DTYMK, CCDC57, NRBF2,
DHRSX, PIM2, DROSHA, FAF2, OGFOD1, MIR320A, METTL16, SRP14, ZNF136, MINDY1, MYLIP, SLC25A5, H2AC16, S1PR2, CASP2, TMEM156, SMIM15, TEKT4P2, RNU4ATAC, ATN1, LCP2, COG3, PSTPIP2, VPS25, TRIM37,
RAD51D, CORO1B, FAM78A, YRDC, CCDC175, ABHD13, IFT70A, DCDC1, E4F1, USP24, MED23, WDR83OS, POLR2L, CKAP2L, RPS6KA1, RPS15, EIF4EBP3, ICAM4, ZSCAN30, TTC21B, AIMP2, OBI1, ANXA4, EXD3, CSNK1G3,
KPNA1, MICOS10-NBL1, DIAPH1, PIGY, GLIPR2, NLRX1, MPZL1, SETDB2, USP10, PLEKHA8, DOK1, PCNA-AS1, MND1, XPO5, SUPT5H, RCN2, LINC02716, FOXL2, SLC30A6, SREK1, CYB5B, SLC52A2, UBOX5, RAB3A, GPR160,
CYFIP1, NOL6, ERCC3, PUS1, PSMA5, ATP5PD, WASHC2C, TMEM150A, SIPA1L3, PLEKHN1, FGF5, RBM5, TRAPPC6B, CPLANE2, LOC729506, L3HYPDH, SDR39U1, FXR1, CEP43, RPL28, ING4, HIBADH, ETAA1, RTN4IP1, DNAJC17,
GMFG, LOC100506428, RTN3, CENPP, CDKN2AIP, SLC45A4, ORC3, CNOT6, INTS5, JDP2, ACTN1, THSD1P1, KIAA1191, NOC4L, NOC3L, CDK11A, CPNE3, LOC100506023, TBL1XR1, NUP188, SMG8, SPRED1, SDHD, MRPL50, SLC30A7,
RANGRF, PTGFRN, NOM1, SKP2, KDM2A, DTNBP1, DCPH1, CHAC1, PEX26, CDC123, DCP1A, CSGALNACT2, UNC93B1, PPP1CC, GEMIN7, LRRC8C-DT, EDC3, MICOS10, CCDC51, MAP2K4, GLOD4, RPS23, DYNLL1, ZNF569, FZD4,
CERT1, SERHL2, PDIA5, FIG4, STAG3L4, ENO1, MBNL2, PFDN4, RPGR, OLMALINC, REEP6, CRK, ZNF572, PRDX2, UBASH3A, KAT2B, MIR1307, RAD9A, FAM114A1, CGGBP1, GMNN, C6orf52, DCAF15, IFNAR1, HINT3,
SMYD5, ATF7, DDX10, UBXN2A, BLTP3A, C18ORF21, DOK2, POM121C, CSTPP1, SPATA20, C11orf52, SCAND2P, BCL2L2-PABPN1, ZNF774, TMEM185A, DEPDC7, UBXN1, EDF1, LARS1, FBXW8, ITGA5, USP15, BCKDK, MAD2L1BP, ENTREP3,
TGDS, PIGM, ETFA, POLDIP2, WT1-AS, C1orf35, RINL, NOP10, HDAC1, NDUFB8, GULP1, NEIL2, LOC100131496, FAM86HP, PRPF18, RELL2, ACOT13, URM1, GNPDA2, TK1, ALDH4A1, CRADD, FCHSD1, OGFOD3, C1orf174,
C3AR1, ZNF585B, MSH6, AGO1, GGPS1, ZNG1C, FBXL6, ARL1, WDR73, UBE3A, CBR4, SLC66A2, FASTKD5, CHAF1B, CUTC, TTLL7, FLJ37035, CXCL2, KRT8, RBBP9, LOC147804, OAZ2, DANCR, TEAD2, SMIM14,
MRPS30, OVCA2, COMMD9, KCTD9, MARF1, PGPEP1, IL4, DNAJC19, ALDH1A2, TMEM120A, SLC25A53, L2HGDH, REPS1, PHAX, PRDX4, PALS2, RNF43, RNF24, RBM27, MFN1, ANKRD46, GPR3, LOC100507564, UBE2L6, DBNL,
GGA2, STEEP1, IFT46, REL, CARS1, TMEM184C, CCT4, LIAS, KLC4, DTWD1, LIMA1, KCNQ1OT1, MED4, GTF2H1, POLR1C, IRAK2, UQCRC1, PIP4K2A, P4HA2, PELI1, TBX1, CILK1, ATXN7L3B, IL40, RPP30,
EXOC3-AS1, ZBTB4, PLOD1, VPS33A, RPS27, CDK5RAP1, INCENP, C1GALT1C1, FANCE, CD46, MYO18A, CFAP20DC, MRGBP, MIR3178, TIMMDC1, GAR1, MYH7B, MMS22L, ALKBH2, PITPNA, CTCFL, LOC100270746, MGC72080, RPA1, ASB8,
CARD6, SUPT7L, ARGLU1, WDR70, DDX28, ARPP19, ZER1, TMEM101, ITGB5, NDUFA2, SAMD8, IER3IP1, ERCC5, SOCS3, CD63, DENND5B, SENP5, TDG, KYAT1, KBTBD4, CBX1, NHP2, SMARCA4, RMC1, AQP8,
ASTE1, IMPACT, RPL10A, ASF1A, TGFB1, DSC2, FICD, APBB3, SLC35H1, DPH1, DNPH1, SKIC8, ZMAT1, RAP2B, TTLL1, SIGLEC6, CDK1, COQ5, SULT1A2, MAGEC2, LOC401431, CCNG1, SLC35E3, PLPP6, RASGRP1,
TXNDC17, NUMA1, SLC35B4, TREX1, PIGH, DNAJC11, ANP32E, LMAN2, PTBP1, P4HA1, LOC731275, MRM2, WASHC5, EIF5B, MGC16275, RAB14, SKAP2, RAD52, PRKN, LOC728066, MRPL52, MED9, PI4KB, NDUFA9, SLC35E2B,
EFCAB11, NICOL1, MRPL38, ETV2, UGGT2, TOR1B, LOC100505933, GATD1, RNF11, TYK2, TCEA1, PLPPR2, SLC43A1, SPATA4, ZNF629, MOAP1, QTMAN, CSK, TBC1D20, LOC100131347, SPTA1, MKLN1, RNF207, OAS3, LOC100507299,
HPF1, EIF3D, PKN2, OXR1, CENPW, NCOA3, SCARB1, AP2A2, APEH, GATC, SH2D2A, ZNF37BP, VPS8, UPF1, NUB1, GPCPD1, ACSF3, MRPS33, TTC17, CEBPA, GPT2, FITM2, BBS1, KEAP1, ZNF45,
PDXK, UCKL1, MOCS2, PCCA, LHPP, RPL26L1, COX18, PTPRCAP, ZBED1, NELFB, KIF20B, TRAP1, NAA38, RPL19, NTAN1, MCU, PAPOLG, TSLIG3A, EPOR, COMMD4, CRBN, SCARB2, COMMD8, CIZ1, LTO1,
COX16, MICAL3, IER5L, GRPEL1, FAM32A, PCBD2, RBM41, SSR2, UMPS, CES3, ST7L, RLF, KIF15, SETDB1, NSMCE2, DYRK3, CCDC86, SECISBP2, NDUFB10, SNAR-G2, TPD52L2, MOCOS, SNX16, DDX5, CENPO,
LOC100506866, TXNRD1, PWWP2A, PXT1, ZNF554, LOC100505894, TRIM38, THAP5, SNORA17A, CD68, SAC3D1, LZTR1, ADPRS, GLRX3, WIPF3, ATRX, DYNC2I2, G6PD, H2BC7, PRKAB2, CTNND1, CFAP36, ABHD12, ABR, PIERCE1,
CCT6A, ZFP64, PBK, FAM241B, TBCCD1, XBP1, TMEM258, PLPBP, ZNF398, NOPCHAP1, JMJD8, MAGEA12, RBM4B, POLRMT, MRPS7, TET2, S100A13, MLF1, PAM16, RNF216, KPNA6, TM9SF4, KHNYN, GPAT4, RINT1,
ZNF107, ITSN2, RAB7A, EP400, GEMIN6, TIPARP, ZNF551, GTF2A1, GGN, SACK1D, GALT, ABHD3, HNRNPH2, STAT1, DISP1, TGFB2, STIL, PPP1R14A, CHD4, DIAPH3, PDCD7, C1RL, VAV1, METTL17, TMEM231,
CMSS1, PSMD4, LOC100271836, MTX2, DICER1-AS1, ZCCHC4, DCXR, LRRC8A, BIRC2, SAAL1, SORD, PLXNA3, ZNF396, CFAP119, UBE4A, B3GAT3, KICS2, EOLA1, TMEM216, RAB11A, PLEKHM2, ZNF783, PITX1, TTLL4, PPP1CA,
PDIA3, KDM2B, APH1A, CEP55, SNHG7, DPP3, PAFAH1B1, FLYWCH2, CRACR2A, MAD1L1, ANKRD40, SLC25A6, TIGD3, TIMP1, KAT2A, SQLE, LOC641298, TNFRSF19, POLR2C, HMMR, ULK3, TM7SF2, C8orf44, S100PBP, VPS37B,
ZNF354B, DHX15, NIPSNAP3B, ZNF700, WFDC3, SF3B3, RHOT2, CDC37, KIF23, CAPN7, CD274, NAIF1, RECQL, SLC35B2, AP4B1, NAA25, WASHC4, FECH, VDAC3, RGCC, GSK3B, ATG12, TERF2, DHRS1, UBE2K,
FZD9, RAB8A, MNAT1, KBTBD7, ENTPD3, MFAP1, C18orf32, RPS10-NUDT3, RPL21P28, LSM6, NDUFS3, GTF2A2, SLC25A37, CD3D, ZNF169, TBCD, SMARCD2, ENY2, BRD9, PDZD11, BNIP3L, PILRB, RWDD2A, HEXA-AS1, TCF15,
PCNX4, TNRC6A, ITGB3BP, CALML4, VMP1, BRD8, MIR4453, TNS2, MORN2, PECR, TAF4B, USP8, VTI1B, ZNF286A, SLC9D1, HMGXB3, PANK1, RBM45, PABPC4, MMACHC, PWP1, MRPL9, CTSD, KDM5C, CLTA,
RNF4, KDM4C, KRR1, USP33, YIPF1, ATG9A, BAZ1B, CASTOR1, DR1, STIMATE, RAD54L, TMEM60, HNRNPH1, ZNG1E, VPS53, EIF3G, TCTN1, DGCR6L, AP1B1, NDRG1, RNF182, AVEN, COA1, TENT5C, SLIRP,
CCDC180, NAGA, C15orf61, GRWD1, LOC100507032, FEN1, ADPGK, GRB10, PPP1R16B, NAPA, ZNF726, TRIP13, ACAP2, ZFAND1, MIR4252, SECISBP2L, ZNF766, LOC100505876, RPAP1, ELOVL7, ACSL3, EPB42, GSR, GINS1, HIP1R,
MYO9A, MCRS1, OTUD7B, SAP30BP, RCC1, PSME2, SNRNP27, RANBP6, OIP5, PDZD8, ZBTB37, SYMPK, RPS10, CMPK2, LOC100505687, SERPINF1, KIF20A, ZBTB1, HNRNPUL1, KIF2C, FAM133B, TM7SF3, ICAM1, NOL10, RNF141,
TUT7, PRPF31, SEC23IP, SLC22A5, DET1, ZNF266, DDX18, LOC100506660, ASPM, LUZP1, NDUFB7, CLIC4, RBM4, ERGIC1, IK, EEPD1, FTX, OSGEP, TTF1, ANKRD13C, BRAF, CIAO2A, CKLF-CMTM1, MIR718, REDIC1,
FNTA, TRIM13, HMGB3, CERS2, FOXA3, NPHP3-AS1, OSR2, NOP9, ATP5F1D, FAM43A, SNORD111B, KDM5A, JPX, FDX2, IFTAP, OPHN1, SLC35A1, WDR55, LOC440925, BZW1, DMTF1, SRGN, SNX13, SIRT6, EARS2,
FBXO34, DLEU1, FBF1, CCDC9, YWHAH, ME2, SNORD32A, KLHL22, RDH11, MBD2, FDPS, GPKOW, ABRAXAS2, SNAPIN, FAM219A, RNASET2, P2RX1, NGRN, SMARCA2, HDHD2, RBM12, C8orf82, FASTK, TUBA4A, SDHC,
ZDHHC9, LOC257396, CCDC97, CCDC121, SLC35A3, CDC73, AGPAT5, ILK, EXOSC6, ZKSCAN1, FANCM, MAFG-AS1, GTSE1, KLHL24, CELA2A, CTDSP1, TMX3, METTL3, UTP25, VTRNA1-3, SMAP1, IGF1, AMDHD2, CTNNBL1, FSD1L,
APTX, FPGT, RFPL4B, TEDC1, ARL6IP1, EHD2, PRDM4, SLC7A5P1, AATF, LOC285074, RRP15, STIMATE-MUSTN1, GDAP2, ECHDC3, NT5C2, MSANTD4, EME2, PRSS21, RAB4A, LINC00466, GLB1, TEF, RTL6, GTPBP8, LOC645212,
SPIN2B, POGZ, TSFM, ATP1B3, SUCLG1, PRRT3, CC2D1A, TCEAL8, RBP5, CD81, CCNK, ENOX2, DCK, GPR180, BTRC, CPSF6, CRYZL1, SMAGP, ESS2, SLC25A20, IGHMBP2, LOC100506746, SFXN1, COA8, RPL36A,
TXNDC16, MEIOB, NELFCD, GSTM4, PLAA, EMG1, CD69, OPA1, RSU1, SF3A3, TASOR, HES1, ZNF800, DHX33, POLR3F, TMEM41A, RPA2, NUP98, ABCA17P, YKT6, SCMH1, CNTROB, ZNF530, BBS10, MMAA,
BCL2L11, GATD3, RABL2A, TCP11L1, PABIR3, IRF1, UQCRFS1, EXOC4, MRPS6, TPST1, CDR2, SLX4, ADH5, MTMR12, CLINT1, CDK6, ZNF557, ARL2, SLC26A2, LOC100286844, MRPL16, C2CD5, ERP44, OAT, MCM8,
WIPI2, PFAS, CKB, FAAP24, ZNF586, USP34, PRPF8, ZNF274, GLE1, CTSH, NVL, TRIP4, TSKU, RGP1, EXD2, GABPB1-IT1, MARCHF6, BMS1P4, DNAH14, CASTOR3P, GLCCI1, MRPS14, WDR31, TSPYL2, ZNF562,
SH3GL1, CATIP, NFATC2IP, TIMM44, ATAD5, ACOX3, JRK, CRYBB2P1, BLOC1S1, CCSER2, PTPN22, G2E3, NSA2, CRY1, TRAF3, LRRCC1, PGGT1B, DELE1, NANS, DKKL1, KCTD16, FIZ1, LOC730102, GSE1, RBM8A,
MIPOL1, RPS19BP1, RPS20, SLC4A2, ZBTB24, TNFRSF1B, SF3B5, ASNSD1, TMED8, DNTTIP1, DHX36, PAPOLA, VEZT, UBE2V1, MARS2, CDC25C, MAN1B1, C16orf95, P3H1, ARMC10, RRP1B, LOC100289361, MRPL39, CAPN5, RPL36A-HNRNPH2,
FHIP2A, MIPEP, IFRD2, GAN, ZNF23, QRFP, EMP2, STEAP1, CLCN7, TBC1D9B, RFC1, CYP4V2, COPS2, ANKRD10, ERCC6L2, PNPT1, STX18, DDX52, ZMYM1, ANKRD13C-DT, WDR48, GGT7, RBMXL1, NOD1, CCDC28A,
OXTR, DHX40, TTC38, MRTO4, B3GALT2, RNF169, DHX34, ZNF431, ZNF580, ELAC2, SLC9B1, USP51, TMF1, PRDM1, CAT, ABT1, YIF1B, APBA3, SUPT3H, GUSBP1, BAK1, SPAG7, HEATR3, KDM4B, NDUFV2,
WDR82, CCAR2, TRAFD1, TWSG1, TVP23B, LEMD2, MAPKAP1, CHMP4C, BEX4, CCDC69, EEF1AKMT2, MTMR14, LOC100287177, NHLRC4, YIPF3, C19orf33, DNAJC14, GMFB, GLI4, KBTBD2, ITM2A, TOMM70, HTT, CHMP6, IRAG1-AS1,
UNC5B, TAF13, USP30, LOC100288069, CTSB, NDOR1, RGS2, YJU2B, TMEM45A, ZNF805, PIGT, HSD17B6, SNHG15, CSTF2, AIP, CDKL3, CLIC2, H2BC9, ASB16-AS1, JRKL, AURKB, TSNAX, MPHOSPH6, RPS6, DCAF4L2,
AFG2B, SLC25A10, HYKK, TUBB4B, HIF1A, NPHP4, MARCHF5, OSBPL7, FGF13, NUBP2, PLEKHA2, MFSD2B, LTK, TMED4, ANKRD49, MACROD1, HPS1, VSIR, UBE2G1, SERPINI1, ZBTB17, SPA17, LOC647979, PNRC1, BLOC1S1-RDH5,
NFYB, EMC1, SLC7A5P2, ARID5A, ALG1, PNPLA4, RRS1, ALDH9A1, APOC1, ARNT, RNF113A, CPTP, LOC401397, PPP1R12B, ICMT, SNRPB, IQCE, KIAA0753, LZTFL1, MRPL47, QDPR, SLC25A51, ZNF22, LOC389705, SFXN2,
HMGCS1, MRPL12, TMEM126B, FLYWCH1, RABEPK, NFAT5, ZNF408, LYZ, ZSWIM7, CDNF, SEPTIN7P9, POLR2J, PRRC1, LOC401052, ZNF283, NECAP2, ENTR1, SLC19A1, PPP1R8, TMEM169, LRRIQ3, SYT10, TRAPPC3, METTL6, LOC100287015,
LOC100499484, LOC338739, TEX11, RWDD4, SAFB2, RPS19, DDHD2, CEP152, LOC100289230, FLNB, PTTG1IP, IFI27, NTHL1, MAGT1, SELPLG, TAF11, PER1, AK9, TSLIG3C, POM121, GARRE1, EMC10, RAB36, KIF5B, EIF2D,
ACYP1, ATP10D, BANP, PLRG1, YAE1, DENND1B, POLR2J4, LOC646851, MOB3A, VPS39, ZSWIM6, TAB1, CCDC8, SNW1, USP20, DMAC1, CDC42SE2, ZNF230, PPCDC, WDR7, FLCN, DDX21, HMBOX1, MCM3, SPECC1,
ATP6AP2, ECH1, ERO1A, PRECSIT, ZBTB21, LOC645513, TIMM29, LOC100133991, EIF3M, ERMAP, ARSK, LOC652276, WRAP73, B9D2, ZNF148, CIMAP3, LMBR1L, NDUFA13, KLHL17, MARCHF8, ZNF35, PELI2, POMP, RAB32, GLCE,
SLC39A3, MARCKSL1, SLC49A4, TIGD7, CSAG1, CHTF18, GLYR1, GTF2B, SLC35F6, NCBP3, ADAR, LHFPL5, RNF216P1, CENPF, ABRAXAS1, YBEY, MTERF2, LOC100506178, RERE, LRRFIP2, PIGL, TET1, BCL2L2, MAPK8IP1, NXF1,
ARHGAP33, GDF2, MIR1181, DCAKD, SFMBT1, GCC1, VPS37C, TUBD1, TIRAP, CDC42BPB, TRIM14, CPEB3, NAGLU, CLU, DHRS11, GOSR2, DDX11, DDX47, RPL29, GNAO1-AS1, MINPP1, NAPB, ZNF510, CSKMT, CHP2,
ARB2A, BRIP1, SAXO2, SLC35B3, XRCC5, NDUFA8, ZNF410, ARL2-SNX15, LOC400752, MFSD1, EAF1, TFIP11, SEC24C, FCGR2A, LOC100128071, DCLRE1A, GPS1, FAN1, SELENOT, ARFRP1, HARS1, SFI1, TMEM161B, TAX1BP3, DDX54,
TRNAU1AP, ATP5F1E, ALG6, SF1, EPN1, HSF1, HS3ST3A1, GON4L, SPAG8, ABCA11P, GFER, ADSL, MROH8, KRT10, NDUFB4, TMEM134, PAFAH1B3, HEXA, ABHD2, GTF3A, DSTYK, BIRC5, RPF1, POMGNT2, LOC100506233,
ADCY3, PMPCA, FIBCD1, RABGGTB, INPP5A, SUGT1, C16orf86, RASGRP4, MLF2, MED25, ATAD1, SP100, RPS7, BCL3, CD33, EIF2B3, KIF11, NAA16, ICE2, LOC100505676, NOB1, RBM34, SEC22B, JMJD4, KLHL6,
FBXO11, EFL1, TUBAL3, ZNF740, COPS7A, ABHD14A-ACY1, ZNF600, NAE1, ZC4H2, LETM2, RPL36AL, ATP5MJ, LOC100506207, NOL3, PSMD12, GADD45B, EXOSC1, SLC37A4, AP1G1, LOC100130581, CAPRIN2, RAD21L1, DCBLD1, SLC25A16, PIM3,
GADD45G, PTGER3, MIR4706, SLC46A1, TDRG1, WARS2, POLH, GNPTG, SNX6, ZNF324, ORMDL1, CTU2, RP9, TRIAP1, C5orf15, DHDDS, ABCC5, USF3, LOC729013, ERLIN1, CYP51A1, USP11, HECA, KDELR3, NSUN5,
PYGO2, TMEM109, EPHX1, HNRNPC, NEDD1, PTRH2, RBMS2, PRSS30P, IPPK, MIR4645, ABI1, CUL3, HPS3, C8orf44-SGK3, SCRN2, NDUFA12, SEC16A, UBE2V2, NLN, TXNDC2, PIK3CG, DNAJC18, SLC48A1, SLC68A1, KLHL23,
BRME1, ALG14, LOC100289495, TMEM87A, SGTA, DND1, TMSB4X, ZNF438, SAP30L-AS1, MITF, SMYD2, EPC2, ZSCAN20, PGD, MAD2L1, POLR2M, ZC3H7B, SNHG3, SH3BP1, MIR197, KDM1B, HAUS5, VCF1, RPL32, RPRD1B,
EXTL2, PDCD5, SLC8B1, EPB41, COMMD2, TRPM7, MCEE, KLC2, RPL23A, BTD, AASDH, PARD3B, LOC440288, UNC79, APLNR, TIMM8A, NUP160, DNAAF1, FBXL9P, RPL37A, LAMTOR1, PI4K2B, NKAPD1, ZRSR2, DHX35
